microRNA set: positive regulation of memory T cell differentiation (GO:0043382)
Species: Homo sapiens
Database: miEAA, GO Annotations indirect mature

microRNAs (145):
- hsa-miR-570-3p
- hsa-miR-450a-1-3p
- hsa-miR-3681-3p
- hsa-miR-124-5p
- hsa-miR-152-3p
- hsa-miR-5582-3p
- hsa-miR-3163
- hsa-miR-8064
- hsa-miR-204-5p
- hsa-miR-3978
- hsa-miR-148a-5p
- hsa-miR-6511a-3p
- hsa-miR-27b-3p
- hsa-miR-4780
- hsa-miR-3182
- hsa-miR-5697
- hsa-miR-148b-3p
- hsa-miR-3913-5p
- hsa-miR-98-5p
- hsa-miR-10a-5p
- hsa-miR-128-3p
- hsa-miR-3646
- hsa-miR-148a-3p
- hsa-miR-5692a
- hsa-miR-4682
- hsa-miR-130a-3p
- hsa-miR-33b-5p
- hsa-miR-216a-3p
- hsa-miR-3121-3p
- hsa-miR-3915
- hsa-miR-26a-1-3p
- hsa-miR-421
- hsa-miR-26b-5p
- hsa-miR-3148
- hsa-miR-22-5p
- hsa-miR-1277-5p
- hsa-miR-8485
- hsa-miR-378a-5p
- hsa-miR-520b-3p
- hsa-miR-5584-3p
- hsa-miR-4705
- hsa-miR-4295
- hsa-miR-4465
- hsa-miR-129-5p
- hsa-miR-764
- hsa-miR-652-3p
- hsa-miR-548a-3p
- hsa-miR-3934-5p
- hsa-miR-548b-3p
- hsa-miR-340-5p
- hsa-miR-6790-3p
- hsa-miR-335-3p
- hsa-miR-330-3p
- hsa-miR-4303
- hsa-miR-335-5p
- hsa-miR-3928-3p
- hsa-miR-4284
- hsa-miR-4668-5p
- hsa-miR-7151-5p
- hsa-miR-664b-3p
- hsa-miR-6854-5p
- hsa-miR-6511b-3p
- hsa-miR-548e-3p
- hsa-miR-5006-3p
- hsa-let-7f-2-3p
- hsa-miR-640
- hsa-miR-3122
- hsa-miR-150-3p
- hsa-miR-548c-3p
- hsa-miR-362-3p
- hsa-miR-6869-5p
- hsa-miR-5696
- hsa-miR-6513-5p
- hsa-miR-153-5p
- hsa-miR-1304-5p
- hsa-miR-548ap-3p
- hsa-miR-3941
- hsa-miR-1224-5p
- hsa-miR-27a-3p
- hsa-miR-6736-3p
- hsa-miR-1250-3p
- hsa-miR-125a-3p
- hsa-miR-548f-3p
- hsa-miR-548ar-3p
- hsa-miR-4709-5p
- hsa-miR-6124
- hsa-miR-888-5p
- hsa-miR-548t-3p
- hsa-miR-3666
- hsa-miR-548aa
- hsa-miR-520e-3p
- hsa-miR-101-3p
- hsa-miR-4689
- hsa-miR-6780b-3p
- hsa-miR-3925-5p
- hsa-miR-6832-3p
- hsa-miR-4482-3p
- hsa-miR-3650
- hsa-miR-181a-5p
- hsa-miR-3120-3p
- hsa-miR-141-5p
- hsa-miR-579-3p
- hsa-miR-16-5p
- hsa-miR-1297
- hsa-miR-603
- hsa-miR-6821-3p
- hsa-miR-130b-3p
- hsa-miR-186-5p
- hsa-miR-1185-1-3p
- hsa-miR-93-5p
- hsa-miR-26a-5p
- hsa-miR-7159-3p
- hsa-miR-4724-3p
- hsa-miR-454-3p
- hsa-miR-361-5p
- hsa-miR-301a-3p
- hsa-miR-3614-3p
- hsa-miR-6866-3p
- hsa-miR-6875-3p
- hsa-miR-1263
- hsa-miR-211-5p
- hsa-miR-19b-3p
- hsa-miR-548az-3p
- hsa-miR-4670-3p
- hsa-miR-545-3p
- hsa-miR-4755-5p
- hsa-miR-190a-3p
- hsa-miR-4714-3p
- hsa-miR-502-5p
- hsa-miR-887-5p
- hsa-miR-103b
- hsa-miR-301b-3p
- hsa-miR-329-3p
- hsa-miR-6858-5p
- hsa-miR-623
- hsa-miR-4777-3p
- hsa-miR-6787-3p
- hsa-miR-4496
- hsa-miR-4698
- hsa-miR-5011-5p
- hsa-miR-1185-2-3p
- hsa-miR-216a-5p
- hsa-miR-4789-3p
- hsa-miR-627-3p
- hsa-miR-188-5p
